phosphatidylethanolamine N-methyltransferase activity
Candida tropicalis MYA-3404, Gene Ontology annotations

Catalysis of the reaction: S-adenosyl-L-methionine + phosphatidylethanolamine = S-adenosyl-L-homocysteine + H+ + phosphatidyl-N-methylethanolamine.

Identifier: GO:0004608
Parent terms: is a N-methyltransferase activity; is a S-adenosylmethionine-dependent methyltransferase activity
Aspect: molecular function
Evidence codes: IEA electronic annotation

Genes annotated directly (1):
- CHO2 (phosphatidylethanolamine N-methyltransferase): enables, IEA
